Organism: Homo sapiens
Source: ChEA3, GTEx co-expression library
Content: the 300 genes whose expression follows the factor's most closely across GTEx samples

Co-expressed genes (300):
ZZZ3, ABCE1, ESF1, LARS1, MAK16, ZNF644, RPF2, ZNF84, NIFK, WDR89, OTUD6B, PNPT1, FAM133B, AIMP1, ZNF260, SRFBP1, ZNHIT6, DHX33, NOC3L, SET, ZNF197, ZNF485, RSL1D1, UTP23, COA7,
ALKBH8, NUFIP1, COPS2, RIOK2, NOLC1, BAZ1B, EPRS1, ZNF501, KRR1, ZNF283, BRIX1, ICE2, PRMT3, NEMF, NAA15, POLR1F, MPHOSPH10, METTL15, ICE1, ANKRD17, EIF2AK4, USP14, ASNSD1, RMP64, RRP15,
RPL7L1, ZNF621, TCEA1, TRNT1, G3BP1, WDR43, POLR3D, GTPBP10, PCNX4, MTDH, NCBP2, POLR1G, MTERF3, TNPO1, URI1, IARS1, WDR36, SMN1, ERCC8, KNOP1, PUS7, ZBTB38, IPO7, MTRR, EIF2S2,
TSEN15, MED1, GTF2H3, DARS1, ZNF322, TRIAP1, PPIG, SP2-AS1, SLC25A32, WDR12, EMC1, AIRIM, UFM1, CCT6A, PPAT, PHAX, TSR1, UGDH-AS1, CWC22, METTL16, MBTPS2, WDR75, RAD50, ZFP37, TRMT13,
ZNF566, RRN3, LYSMD3, CHAMP1, FKTN, NKAPD1, RPS6KB1, GPATCH4, PTCD2, ZSCAN21, METTL2B, TRIM44, TATDN1, EIF1AX, B3GALT4, NUCKS1, TFCP2, BYSL, NOL11, XPOT, CDV3, ZCCHC4, LINC00630, ZNF614, UTP20,
UBE3D, TAF1A, TARS1, ARL14EP, GTPBP4, HBS1L, PNO1, MRPL3, DIMT1, MAP3K7, CLCC1, POLR3G, DHX29, ZNF527, CEP20, API5, YY2, GEMIN2, WDR3, DENR, EIF3J, ZNF565, ZNF286A, CNOT7, ZNF17,
IWS1, NUCLEOLIN, SYNCRIP, BCCIP, ZC3H12C, ATF1, NAA25, CENPQ, PURA, LARP4, CCAR1, SHQ1, ASCC3, OGFOD1, RAB3GAP2, PUS7L, BOD1, EEF1AKMT1, RRS1, ZNF790, GNL3, NSRP1, ANAPC10, ALKBH2, DFFA,
FBXO22, INTS13, ZNF639, ZNF227, ANAPC1, HYCC1, ZC3H15, NARS2, TCF12, SNRPE, URB2, TIGD7, GCFC2, ZNF181, NLN, UTP25, DDX18, SEH1L, CASP8AP2, NOP58, ZNF32-AS2, TRAPPC14, PCDHGA11, NOL8, LRP12,
ZNF234, UTP14C, UBE3A, POLR1A, VEZT, LINC00471, TYW1, RSL24D1, KLHL9, LRRC58, IBTK, SIKE1, MSANTD4, ZNF670-ZNF695, DCAF13, TMEM267, PET117, SMG1P6, C9orf85, CDC27, DDX21, CUL5, ZNF805, SLC25A46, RIOX2,
MTX3, EIF2S1, YAE1, ANKRD28, ALG11, TIMM9, NUDCD1, PLRG1, GPR180, PDS5A, BTF3L4, ARMC1, CBFB, ZBTB6, POLK, TAS2R19, TWNK, CEBPZ, HOXC8, MNAT1, TIMM23B, PCNP, ZNF337-AS1, TSLIG2, SOCS4,
METAP2, MIX23, SRP72, FERRY3, BMS1, GART, ZSCAN20, POMK, TOR2A, ZNF568, LIPT1, DNAJC24, SMIM15, PCDHGB4, LSM5, UBXN2A, USP16, GOPC, UTP15, MTREX, POLR2M, ZNF383, MDM2, SLC9A7, TIMM8A,
C11orf58, MSANTD3, GEMIN5, PEX12, TMUB2, ANKRD13C, MRPL50, RCN1, BIVM, SMARCAD1, RRM2B, SNHG21, TAS2R20, ZBTB12, CSNK2A1, HMGN3-AS1, ZNF225, DEK, RBM18, SUCLG2-DT, UBE2E1, MIGA1, EFHD2, EIF3A, WDR4

Transcription factor: ZNF146 (zinc finger protein 146)
